T-cell immunodeficiency, congenital alopecia, and nail dystrophy
Mus musculus, Alliance of Genome Resources disease annotations

A severe combined immunodeficiency characterized by congenital alopecia, severe T-cell immunodeficiency, and ridging, pitting or curving of all nails that has material basis in homozygous mutation in the FOXN1 gene on chromosome 17q11-q12.

Identifier: DOID:0060769
Synonyms: alymphoid cystic thymic dysgenesis; congenital alopecia and nail dystrophy associated with severe functional T-cell immunodeficiency; Pignata Guarino syndrome; severe T-cell immunodeficiency-congenital alopecia-nail dystrophy syndrome; winged helix deficiency
Parent terms: is a autosomal recessive disease; is a physical disorder; is a nail disease; is a severe combined immunodeficiency; is a alopecia
Evidence codes: IEA electronic annotation; TAS traceable author statement

Associated genes (1):
- Foxn1 (forkhead box N1): implicated, TAS (Foxn1<nu-Y>); TAS (Foxn1<nu>) PMID:4547146; TAS (Foxn1<tm1Tbo>) PMID:8629026; 1 more | implicated via orthology, IEA based on FOXN1 (Hsa)
